# decreased vestibular hair cell stereocilia number

Organism: Mus musculus
Source: Mouse Genome Informatics, Mammalian Phenotype annotations of single-gene genotypes

decreased number of the nonmotile, actin-filled specialized microvilli (stereocilia) normally arrayed on vestibular hair cells in a staircase-like pattern

Genes whose perturbation gives this phenotype (7):
- Bmp4 (bone morphogenetic protein 4): Bmp4<tm1Blh>/Bmp4<+> PMID:17275231
- Atf2 (activating transcription factor 2): Atf2<tm1Glm>/Atf2<tm1Glm> PMID:8538792
- Otog (otogelin): Otog<vbd>/Otog<vbd> PMID:26636018
- Cib2 (calcium and integrin binding family member 2): Cib2<em1Xuzg>/Cib2<em1Xuzg> PMID:37001993; Cib2<em1Xuzg>/Cib2<+> PMID:37001993
- Myo7a (myosin VIIA): Myo7a<ewaso>/Myo7a<ewaso> PMID:23251483
- Cib3 (calcium and integrin binding family member 3): Cib3<em1Xuzg>/Cib3<em1Xuzg> PMID:37001993
- Itga8 (integrin alpha 8): Itga8<tm1Lfr>/Itga8<tm1Lfr> PMID:10742111

Identifier: MP:0004517
Synonyms: reduced vestibular hair cell stereocilia number
Parent terms: is a abnormal vestibular hair cell stereociliary bundle morphology
